Organism: Homo sapiens
Source: Enrichr library lncHUB lncRNA Co-Expression
Set type: genes whose expression correlates most with the named gene across public RNA-seq samples
Resource: https://amp.pharm.mssm.edu/lnchub/

Genes (100):
RFX4, SH3GL2, IL17D, KCNN3, WASF3, CACNG7, FMN2, MTURN, MIR9-1HG, CASTOR3P, KCNJ10, AHCYL1, NDRG2, NTRK2, TTYH1, ADCY8, BAALC, CPE, MLC1, HEPN1, SALL2, RTN1, SYTL4, DTNA, GFAP,
NCAM1, SNN, PAQR6, PEA15, APC2, CADM4, CTNND2, LRIG1, FRMPD3, RND2, QKI, TMOD2, RAB41, FAM13C, CLIP3, ADCYAP1R1, IQCK, LUZP2, DCLK2, B3GAT1, KIF1B, RFTN2, SLCO1A2, GRIK4, PPP2R2B,
THRA, GPM6A, AMER2, LIX1, CERS1, PCYT1B, GPR75, ALDOC, ETNPPL, SLC1A3, ENHO, CDH20, GABRG1, SLCO1C1, DAAM2, CDH10, MTSS2, POU6F1, P2RY12, TSC22D4, GPRC5B, FAM168A, FAM107A, HEPACAM, PPM1K,
PHYHIPL, SLC25A53, FEZ1, SLC15A2, NACC2, JAM2, NTSR2, GPM6B, MRO, SLC25A18, SFXN5, SPARCL1, NKAIN4, ATP1A2, LSAMP, FUT9, ATP1B2, OPHN1, GDF1, PLEKHB1, KLHL32, SYT11, SMOX, SLC25A26, ADCY2

Gene list: PPM1K-DT
